GSE1 (Homo sapiens): relations recorded in MSigDB transcription factor motif sets

GSE1 has its expression controlled by ATF1; ATF3; ATP12A; BACH1; EGR2; EGR4; ELK1; ESRRA; FOXC1; FOXF2; FOXO4; GATA1; GTF3A; HNF1A; JUN; KAT2B; LEF1; LHX3; LMO2; MYOD1; NF1; NFE2; NFE2L2; PAX4; PRRX2.
GSE1 has its expression controlled by RUNX1; SMAD1; TCF3; VSX1; ZEB1.